Transcription factor: EP400 (E1A binding protein p400) (part 3 of 3)
Species: Homo sapiens
Database: TFLink, small- and large-scale evidence

Targets, continued:
RBM34, RBM38, RBM39, RBM4, RBM41, RBM42, RBM43, RBM44, RBM48, RBM4B, RBM5, RBM6, RBM7, RBM8A, RBMS1, RBMS2, RBMS3, RBMX, RBMXL1, RBP7, RBPJ, RBSN, RBX1, RC3H1, RC3H2,
RCAN1, RCAN2, RCBTB1, RCC1, RCC1L, RCC2, RCCD1, RCE1, RCHY1, RCL1, RCN1, RCN2, RCOR1, RCOR2, RCOR3, RDH10, RDH11, RDH13, RDH14, RDM1, RDX, REC8, RECQL, RECQL4, RECQL5,
REEP1, REEP3, REEP5, REEP6, REG3G, REL, RELA, RELCH, RELL1, RELL2, RELN, RELT, REM2, REPIN1, REPS1, REPS2, RER1, RERE, RERG, RESF1, RETNLB, RETREG2, REV1, REV3L, REX1BD,
REXO1, REXO2, REXO4, REXO5, RFC1, RFC2, RFC3, RFC4, RFC5, RFESD, RFK, RFLNA, RFNG, RFPL2, RFT1, RFWD3, RFX1, RFX2, RFX3, RFX5, RFX7, RFXANK, RFXAP, RGCC, RGL1,
RGL2, RGL3, RGMB, RGR, RGS10, RGS11, RGS12, RGS14, RGS16, RGS19, RGS2, RGS20, RGS3, RGS5, RGS7, RGS9BP, RHBDD1, RHBDD2, RHBDD3, RHBDF1, RHBDF2, RHCE, RHCG, RHEB, RHEBL1,
RHNO1, RHOA, RHOB, RHOBTB3, RHOC, RHOF, RHOG, RHOQ, RHOT1, RHOV, RIBC1, RIC1, RIC3, RIC8A, RIC8B, RICTOR, RIDA, RIF1, RIGI, RILP, RIMKLB, RIMOC1, RIMS1, RIMS2, RIN1,
RING1, RINL, RINT1, RIOK1, RIOK2, RIOK3, RIOX1, RIOX2, RIPK2, RIPK4, RIPOR1, RIPOR2, RIT1, RITA1, RLF, RLIG1, RLIM, RMC1, RMDN1, RMDN3, RMI1, RMI2, RMND1, RMND5B, RMP64,
RNASE11, RNASE4, RNASEH1, RNASEH2A, RNASEH2B, RNASEH2C, RNASEK, RNASEK-C17orf49, RNASET2, RND2, RND3, RNF103, RNF11, RNF111, RNF113A, RNF114, RNF115, RNF121, RNF122, RNF123, RNF126, RNF13, RNF130, RNF135, RNF138,
RNF139, RNF14, RNF141, RNF145, RNF149, RNF152, RNF157, RNF166, RNF167, RNF168, RNF169, RNF170, RNF182, RNF183, RNF187, RNF19A, RNF19B, RNF2, RNF20, RNF207, RNF212, RNF213, RNF214, RNF215, RNF216,
RNF220, RNF227, RNF24, RNF25, RNF31, RNF32, RNF34, RNF38, RNF4, RNF40, RNF43, RNF44, RNF5, RNF6, RNF7, RNF8, RNFT2, RNGTT, RNH1, RNMT, RNPC3, RNPEP, RNPS1, RO60, ROBO1,
ROBO2, ROBO3, ROCK2, ROGDI, ROM1, ROMO1, RORB, RORC, RP2, RP9, RPA1, RPA2, RPA3, RPAIN, RPAP1, RPAP2, RPAP3, RPE, RPF1, RPF2, RPGR, RPGRIP1L, RPIA, RPL10, RPL10A,
RPL11, RPL12, RPL13, RPL13A, RPL14, RPL15, RPL17, RPL17-C18orf32, RPL18, RPL18A, RPL19, RPL21, RPL22, RPL22L1, RPL23, RPL23A, RPL24, RPL26, RPL26L1, RPL27, RPL27A, RPL28, RPL29, RPL3, RPL30,
RPL31, RPL32, RPL34, RPL35, RPL35A, RPL36, RPL36A, RPL36A-HNRNPH2, RPL36AL, RPL37, RPL37A, RPL38, RPL39, RPL4, RPL41, RPL5, RPL6, RPL7, RPL7A, RPL7L1, RPL8, RPL9, RPLP0, RPLP1, RPLP2,
RPN1, RPN2, RPP14, RPP21, RPP25, RPP25L, RPP30, RPP38, RPP40, RPRD1A, RPRD1B, RPRD2, RPS10, RPS10-NUDT3, RPS11, RPS12, RPS13, RPS14, RPS15, RPS15A, RPS16, RPS17, RPS18, RPS19, RPS19BP1,
RPS2, RPS20, RPS21, RPS23, RPS24, RPS25, RPS26, RPS27, RPS27A, RPS27L, RPS28, RPS29, RPS3, RPS3A, RPS4X, RPS5, RPS6, RPS6KA1, RPS6KA3, RPS6KA4, RPS6KA5, RPS6KA6, RPS6KB1, RPS6KB2, RPS6KC1,
RPS6KL1, RPS7, RPS8, RPS9, RPSA, RPTOR, RPUSD1, RPUSD2, RPUSD3, RPUSD4, RRAGA, RRAGB, RRAGC, RRAGD, RRBP1, RREB1, RRM1, RRM2, RRM2B, RRN3, RRP1, RRP12, RRP15, RRP1B, RRP8,
RRP9, RRS1, RSAD1, RSAD2, RSBN1, RSBN1L, RSF1, RSL1D1, RSL24D1, RSPH14, RSPH3, RSPRY1, RSRC1, RSRC2, RSRP1, RSU1, RTCA, RTEL1, RTEL1-TNFRSF6B, RTF2, RTKN2, RTL10, RTL5, RTL6, RTL8A,
RTL8B, RTL8C, RTN1, RTN2, RTN3, RTN4, RTN4IP1, RTN4R, RTP5, RTRAF, RTTN, RUBCN, RUBCNL, RUFY1, RUFY2, RUFY3, RUNDC1, RUNDC3A, RUNX1, RUNX1T1, RUSC1, RUSC2, RUSF1, RUVBL1, RUVBL2,
RWDD1, RWDD2A, RWDD2B, RWDD4, RXFP3, RXRA, RYBP, RYK, RYR2, S100P, S100PBP, S100Z, S1PR2, SAAL1, SAC3D1, SACK1D, SACM1L, SAE1, SAFB, SAFB2, SALL2, SAMD10, SAMD11, SAMD13, SAMD14,
SAMD15, SAMD4B, SAMD8, SAMM50, SAMTOR, SANBR, SAP130, SAP30, SAP30BP, SAP30L, SAPCD2, SAR1A, SAR1B, SARAF, SARM1, SARNP, SARS2, SART1, SART3, SASS6, SAT2, SATB1, SATB2, SAV1, SAXO1,
SAXO2, SAXO4, SAXO5, SAYSD1, SBDS, SBF1, SBK1, SBNO1, SBNO2, SC5D, SCAF1, SCAF11, SCAF4, SCAF8, SCAI, SCAMP1, SCAMP2, SCAMP3, SCAMP4, SCAMP5, SCAND1, SCAP, SCAPER, SCARB1, SCARB2,
SCCPDH, SCD, SCD5, SCFD1, SCFD2, SCG3, SCG5, SCGB1D2, SCGB2A1, SCHIP1, SCLT1, SCLY, SCMH1, SCML1, SCML2, SCN1B, SCN2A, SCN3B, SCN4B, SCN8A, SCNM1, SCNN1A, SCNN1G, SCO1, SCO2,
SCOC, SCP2, SCPEP1, SCRIB, SCRN2, SCRN3, SCRT1, SCRT2, SCX, SCYL1, SCYL2, SCYL3, SDAD1, SDC1, SDC3, SDC4, SDCBP, SDCCAG8, SDE2, SDF2, SDHA, SDHAF2, SDHAF3, SDHB, SDHD,
SDK1, SDK2, SDR39U1, SDSL, SEC11A, SEC11C, SEC13, SEC14L1, SEC14L2, SEC16A, SEC16B, SEC22A, SEC22B, SEC22C, SEC23A, SEC23B, SEC23IP, SEC24A, SEC24B, SEC24C, SEC31A, SEC61A1, SEC61A2, SEC61B, SEC61G,
SEC62, SEC63, SECISBP2, SECISBP2L, SECTM1, SEH1L, SEL1L, SEL1L3, SELENOF, SELENOH, SELENOK, SELENOO, SELENOP, SELENOS, SELENOW, SELP, SEM1, SEMA3A, SEMA3B, SEMA3F, SEMA4B, SEMA4C, SEMA4D, SEMA4F, SEMA6A,
SEMA6C, SEMA6D, SENP1, SENP2, SENP3, SENP6, SENP8, SEPHS1, SEPSECS, SEPTIN1, SEPTIN11, SEPTIN2, SEPTIN3, SEPTIN5, SEPTIN7, SEPTIN9, SERAC1, SERBP1, SERF2, SERGEF, SERINC1, SERINC3, SERINC4, SERP1, SERPINA11,
SERPINB6, SERPINF1, SERPINI1, SERTAD2, SERTAD3, SERTAD4, SESN1, SESN2, SET, SETBP1, SETD1A, SETD2, SETD3, SETD4, SETD5, SETD6, SETD7, SETD9, SETDB1, SETDB2, SETMAR, SETX, SEZ6, SEZ6L2, SF1,
SF3A1, SF3A2, SF3A3, SF3B1, SF3B2, SF3B3, SF3B4, SF3B5, SF3B6, SFI1, SFMBT1, SFPQ, SFR1, SFSWAP, SFT2D1, SFT2D2, SFT2D3, SFXN2, SFXN3, SFXN4, SFXN5, SGCE, SGF29, SGK1, SGK3,
SGMS1, SGO1, SGO2, SGPL1, SGPP1, SGSH, SGSM2, SGTA, SGTB, SH2B1, SH2B2, SH2B3, SH2D2A, SH2D3A, SH2D3C, SH2D5, SH2D6, SH3BGR, SH3BGRL, SH3BGRL2, SH3BGRL3, SH3BP1, SH3BP2, SH3BP5L, SH3GL1,
SH3GL2, SH3GL3, SH3GLB1, SH3GLB2, SH3PXD2B, SH3RF1, SH3RF2, SH3TC1, SH3YL1, SHARPIN, SHB, SHBG, SHC1, SHC2, SHC4, SHCBP1, SHD, SHE, SHF, SHFL, SHISA2, SHISA5, SHISA8, SHISAL2A, SHISAL2B,
SHKBP1, SHLD1, SHLD2, SHMT1, SHMT2, SHOC2, SHOX2, SHPRH, SHQ1, SHTN1, SIAE, SIAH1, SIAH2, SIAH3, SIDT1, SIDT2, SIK2, SIK3, SIKE1, SIL1, SIN3A, SINHCAF, SIPA1, SIPA1L1, SIPA1L3,
SIRAL1, SIRAL2, SIRPA, SIRT1, SIRT3, SIRT5, SIRT6, SIRT7, SIVA1, SIX2, SIX5, SKA1, SKA2, SKA3, SKAP2, SKIC2, SKIC3, SKIC8, SKIDA1, SKIL, SKOR1, SKP1, SKP2, SLA, SLAIN1,
SLAIN2, SLAMF8, SLBP, SLC10A3, SLC11A2, SLC12A1, SLC12A2, SLC12A5, SLC12A6, SLC12A8, SLC12A9, SLC14A1, SLC15A4, SLC16A1, SLC16A10, SLC16A11, SLC16A14, SLC16A2, SLC16A3, SLC16A6, SLC16A7, SLC17A5, SLC18B1, SLC19A1, SLC19A2,
SLC1A4, SLC1A5, SLC20A1, SLC22A17, SLC22A23, SLC23A2, SLC24A1, SLC24A3, SLC25A1, SLC25A10, SLC25A11, SLC25A12, SLC25A13, SLC25A14, SLC25A16, SLC25A17, SLC25A19, SLC25A22, SLC25A23, SLC25A24, SLC25A25, SLC25A26, SLC25A28, SLC25A29, SLC25A3,
SLC25A30, SLC25A32, SLC25A33, SLC25A34, SLC25A35, SLC25A36, SLC25A38, SLC25A39, SLC25A4, SLC25A40, SLC25A42, SLC25A44, SLC25A45, SLC25A46, SLC25A5, SLC25A51, SLC25A53, SLC25A6, SLC26A2, SLC26A6, SLC27A1, SLC27A2, SLC27A4, SLC27A5, SLC29A1,
SLC29A2, SLC29A3, SLC2A1, SLC2A11, SLC2A4, SLC2A4RG, SLC2A5, SLC2A6, SLC2A7, SLC2A9, SLC30A1, SLC30A3, SLC30A4, SLC30A5, SLC30A6, SLC30A7, SLC31A2, SLC33A1, SLC33A2, SLC35A1, SLC35A2, SLC35A3, SLC35A4, SLC35A5, SLC35B1,
SLC35B2, SLC35B3, SLC35B4, SLC35C1, SLC35D1, SLC35D3, SLC35D4, SLC35E1, SLC35E2B, SLC35E3, SLC35E4, SLC35F2, SLC35F5, SLC35F6, SLC35G2, SLC35H1, SLC36A1, SLC36A4, SLC37A3, SLC38A1, SLC38A10, SLC38A12, SLC38A2, SLC38A3, SLC38A5,
SLC38A6, SLC38A9, SLC39A1, SLC39A10, SLC39A11, SLC39A13, SLC39A14, SLC39A3, SLC39A4, SLC39A6, SLC39A7, SLC39A8, SLC39A9, SLC3A2, SLC41A2, SLC41A3, SLC43A1, SLC43A2, SLC43A3, SLC44A1, SLC44A3, SLC46A1, SLC46A3, SLC49A4, SLC4A1AP,
SLC4A2, SLC4A3, SLC4A7, SLC50A1, SLC52A2, SLC5A3, SLC5A6, SLC60A1, SLC60A2, SLC61A1, SLC66A1, SLC66A2, SLC66A3, SLC67A1, SLC67A2, SLC68A1, SLC6A15, SLC6A17, SLC6A20, SLC6A6, SLC6A9, SLC71A1, SLC71A2, SLC75A1, SLC7A1,
SLC7A11, SLC7A6, SLC7A6OS, SLC7A7, SLC9A1, SLC9A5, SLC9A6, SLC9B1, SLC9B2, SLC9D1, SLCO2B1, SLCO3A1, SLCO4A1, SLCO5A1, SLF1, SLF2, SLFNL1, SLIRP, SLIT1, SLIT2, SLITRK5, SLMAP, SLTM, SLU7, SLX4IP,
SLX9, SMAD1, SMAD2, SMAD4, SMAD5, SMAD6, SMAD7, SMAP1, SMAP2, SMARCA1, SMARCA2, SMARCA4, SMARCAD1, SMARCAL1, SMARCC1, SMARCC2, SMARCD1, SMARCD2, SMARCE1, SMC1A, SMC2, SMC3, SMC4, SMC5, SMC6,
SMCHD1, SMCO4, SMCR8, SMG1, SMG5, SMG6, SMG7, SMG8, SMG9, SMIM10L1, SMIM10L2A, SMIM10L2B, SMIM12, SMIM13, SMIM14, SMIM15, SMIM20, SMIM26, SMIM29, SMIM30, SMIM43, SMIM7, SMIM8, SMKR1, SMNDC1,
SMPD1, SMPD2, SMPD3, SMPD4, SMPDL3A, SMPDL3B, SMS, SMTN, SMU1, SMUG1, SMURF1, SMURF2, SMYD4, SMYD5, SNAI1, SNAI3, SNAP23, SNAP25, SNAP29, SNAP47, SNAPC1, SNAPC2, SNAPC3, SNAPC5, SNAPIN,
SNCG, SND1, SNF8, SNIP1, SNORC, SNRK, SNRNP200, SNRNP27, SNRNP35, SNRNP40, SNRNP48, SNRNP70, SNRPA, SNRPA1, SNRPB, SNRPB2, SNRPC, SNRPD1, SNRPD2, SNRPD3, SNRPE, SNRPF, SNRPG, SNTA1, SNTB2,
SNTG1, SNU13, SNUPN, SNW1, SNX1, SNX11, SNX12, SNX13, SNX14, SNX15, SNX16, SNX18, SNX19, SNX2, SNX22, SNX24, SNX25, SNX27, SNX29, SNX30, SNX32, SNX33, SNX5, SNX8, SOAT1,
SOCS1, SOCS2, SOCS3, SOCS4, SOCS5, SOCS7, SOD1, SOD2, SOHLH2, SON, SORBS1, SORBS2, SORD, SORT1, SOS1, SOWAHA, SOX11, SOX12, SOX13, SOX5, SOX6, SOX7, SP1, SP110, SP2,
SP3, SP4, SP6, SP9, SPA17, SPACA5, SPACA6, SPACA9, SPAG1, SPAG16, SPAG4, SPAG5, SPAG6, SPAG7, SPAG8, SPAG9, SPART, SPAST, SPATA1, SPATA13, SPATA2, SPATA20, SPATA24, SPATA2L, SPATA33,
SPATA4, SPATA6, SPATA6L, SPATA7, SPATS2, SPATS2L, SPC24, SPC25, SPCS1, SPCS2, SPDL1, SPDYA, SPECC1, SPECC1L, SPEG, SPESP1, SPG11, SPG21, SPG7, SPHK1, SPHK2, SPIDR, SPIN1, SPIN2B, SPIN3,
SPIN4, SPINDOC, SPINT1, SPINT2, SPIRE1, SPIRE2, SPMAP2, SPMIP4, SPMIP5, SPNS1, SPOCK2, SPOP, SPOPL, SPOUT1, SPPL2A, SPPL2B, SPPL3, SPRED1, SPRED2, SPRING, SPRTN, SPRY1, SPRY2, SPRY4, SPRYD3,
SPRYD4, SPSB2, SPSB3, SPSB4, SPTA1, SPTAN1, SPTB, SPTBN1, SPTBN2, SPTBN4, SPTBN5, SPTLC1, SPTLC2, SPTY2D1, SPX, SQLE, SQSTM1, SRA1, SRBD1, SRC, SRCAP, SRCIN1, SRD5A1, SRD5A3, SREBF1,
SREBF2, SREK1, SREK1IP1, SRF, SRFBP1, SRGAP1, SRGAP3, SRI, SRM, SRP19, SRP54, SRP68, SRP72, SRP9, SRPK1, SRPRA, SRPRB, SRR, SRRD, SRRM1, SRRM2, SRRM3, SRRM4, SRRM5, SRRT,
SRSF1, SRSF10, SRSF11, SRSF12, SRSF2, SRSF3, SRSF4, SRSF5, SRSF7, SRSF8, SRSF9, SRXN1, SS18, SS18L1, SS18L2, SSB, SSBP1, SSBP2, SSBP3, SSBP4, SSC4D, SSH1, SSH2, SSH3, SSNA1,
SSPN, SSPOP, SSR1, SSR2, SSR3, SSR4, SSRP1, SSU72, SSX1, SSX2IP, ST13, ST18, ST20, ST3GAL1, ST3GAL2, ST3GAL3, ST3GAL4, ST3GAL5, ST6GAL2, ST6GALNAC4, ST6GALNAC5, ST6GALNAC6, ST7, ST7L, ST8SIA1,
ST8SIA5, STAC2, STAG1, STAG2, STAG3, STAM, STAM2, STAMBP, STAMBPL1, STAP2, STARD10, STARD3, STARD3NL, STARD4, STARD6, STARD7, STARD9, STAT1, STAT2, STAT3, STAT6, STATH, STAU1, STC2, STEAP1B,
STEEP1, STIL, STIM1, STIM2, STIP1, STK10, STK11, STK11IP, STK16, STK17A, STK17B, STK24, STK25, STK26, STK32C, STK33, STK35, STK36, STK38, STK38L, STK4, STK40, STKLD1, STMN1, STMN3,
STMP1, STN1, STOM, STOML1, STOML2, STOX1, STPG1, STPG2, STPG3, STRA6, STRADA, STRADB, STRAP, STRBP, STRIP1, STRN, STRN3, STT3A, STT3B, STUB1, STX10, STX12, STX16, STX16-NPEPL1, STX18,
STX1A, STX2, STX3, STX4, STX5, STX6, STX7, STX8, STXBP1, STXBP2, STXBP3, STXBP4, STXBP5L, STYX, STYXL1, SUB1, SUCLG1, SUCLG2, SUCO, SUDS3, SUFU, SUGCT, SUGP1, SUGP2, SUGT1,
SULT1A1, SULT2B1, SULT4A1, SULT6B1, SUMF1, SUMF2, SUMO2, SUMO3, SUN1, SUN2, SUOX, SUPT16H, SUPT20H, SUPT3H, SUPT4H1, SUPT5H, SUPT6H, SUPV3L1, SURF1, SURF2, SURF4, SUSD2, SUSD6, SUV39H1, SUV39H2,
SUZ12, SV2A, SV2B, SV2C, SVBP, SVIP, SVOP, SWAP70, SWI5, SWSAP1, SWT1, SYAP1, SYBU, SYCE1L, SYCE2, SYCE3, SYCP2L, SYDE1, SYDE2, SYF2, SYK, SYN2, SYN3, SYNCRIP, SYNDIG1L,
SYNE1, SYNE2, SYNGAP1, SYNGR1, SYNGR2, SYNGR3, SYNGR4, SYNJ1, SYNJ2BP, SYNJ2BP-COX16, SYNM, SYNRG, SYP, SYPL1, SYPL2, SYS1, SYS1-DBNDD2, SYT13, SYT14, SYT17, SYT4, SYT7, SYT9, SYTL1, SYTL4,
SYVN1, SZRD1, SZT2, TAB1, TAB2, TAB3, TAC1, TAC3, TAC4, TACC1, TACC3, TACO1, TADA1, TADA2B, TADA3, TAF1, TAF10, TAF11, TAF12, TAF13, TAF15, TAF1A, TAF1B, TAF1C, TAF1D,
TAF2, TAF3, TAF4, TAF4B, TAF5, TAF5L, TAF6, TAF6L, TAF8, TAF9, TAF9B, TAFA1, TAFA2, TAFAZZIN, TAGLN2, TAL1, TALDO1, TAMALIN, TAMM41, TANC1, TANGO2, TANGO6, TANK, TAOK1, TAOK2,
TAOK3, TAP1, TAP2, TAPBPL, TAPT1, TARBP1, TARBP2, TARDBP, TARS1, TARS2, TARS3, TAS1R1, TAS1R3, TAS2R14, TASOR, TASOR2, TASP1, TATDN1, TATDN2, TATDN3, TAX1BP1, TAX1BP3, TBC1D1, TBC1D10B, TBC1D13,
TBC1D14, TBC1D15, TBC1D16, TBC1D17, TBC1D19, TBC1D2, TBC1D20, TBC1D22A, TBC1D23, TBC1D24, TBC1D25, TBC1D28, TBC1D2B, TBC1D30, TBC1D31, TBC1D32, TBC1D4, TBC1D5, TBC1D8, TBC1D8B, TBCB, TBCC, TBCCD1, TBCD, TBCE,
TBCEL, TBCK, TBK1, TBKBP1, TBL1X, TBL1XR1, TBL2, TBL3, TBP, TBPL1, TBR1, TBX2, TBX20, TBX3, TBX6, TBXAS1, TBXT, TC2N, TCAF1, TCAIM, TCEA1, TCEA2, TCEA3, TCEANC, TCEANC2,
TCERG1, TCERG1L, TCF12, TCF15, TCF19, TCF20, TCF25, TCF3, TCF4, TCF7, TCF7L2, TCFL5, TCHP, TCIRG1, TCN1, TCOF1, TCP1, TCP11L1, TCP11L2, TCTA, TCTN2, TCTN3, TDG, TDP1, TDP2,
TDRD10, TDRD3, TDRKH, TEAD1, TEAD4, TEC, TECPR2, TECR, TECTA, TEDC1, TEDC2, TEF, TEKT2, TELO2, TEN1, TENM3, TENM4, TENT2, TENT4A, TENT4B, TENT5A, TENT5C, TEP1, TERF1, TERF2,
TERF2IP, TESC, TESK2, TESMIN, TET1, TET2, TET3, TEX10, TEX14, TEX19, TEX2, TEX22, TEX264, TEX30, TEX38, TEX9, TFAM, TFAP2A, TFAP2B, TFAP2E, TFAP4, TFB1M, TFB2M, TFCP2, TFDP1,
TFDP2, TFE3, TFEB, TFF1, TFG, TFIP11, TFPT, TFR2, TFRC, TGDS, TGFB1I1, TGFBR3, TGFBRAP1, TGIF1, TGIF2, TGIF2-RAB5IF, TGOLN2, TGS1, THADA, THAP1, THAP10, THAP11, THAP12, THAP2, THAP3,
THAP4, THAP5, THAP6, THAP7, THAP8, THAP9, THBS3, THBS4, THEM6, THG1L, THNSL1, THOC1, THOC2, THOC3, THOC5, THOC6, THOP1, THRAP3, THSD7A, THTPA, THUMPD1, THUMPD2, THUMPD3, THYN1, TIA1,
TIAL1, TIAM1, TIAM2, TICAM1, TICAM2, TICRR, TIFA, TIGAR, TIGD1, TIGD2, TIGD3, TIGD4, TIGD5, TIGD6, TIGD7, TIGIT, TIMELESS, TIMM10, TIMM10B, TIMM13, TIMM17A, TIMM17B, TIMM21, TIMM22, TIMM23,
TIMM23B, TIMM29, TIMM44, TIMM50, TIMM8A, TIMM8B, TIMM9, TIMMDC1, TIMP2, TINAG, TINF2, TIPARP, TIPE1, TIPIN, TIPRL, TJAP1, TJP2, TJP3, TK1, TK2, TKFC, TKT, TLCD1, TLCD2, TLCD3A,
TLCD3B, TLCD4, TLCD4-RWDD3, TLCD5, TLE1, TLE3, TLE4, TLE5, TLE6, TLK1, TLK2, TLL2, TLN1, TLNRD1, TLX3, TM2D2, TM2D3, TM4SF19, TM7SF2, TM7SF3, TM9SF1, TM9SF2, TM9SF4, TMA16, TMA7,
TMBIM1, TMBIM4, TMBIM6, TMC4, TMC6, TMC7, TMCC1, TMCC2, TMCC3, TMCO1, TMCO2, TMCO6, TMED1, TMED10, TMED2, TMED3, TMED5, TMED7, TMED8, TMED9, TMEFF1, TMEM101, TMEM102, TMEM106C, TMEM107,
TMEM108, TMEM109, TMEM11, TMEM114, TMEM116, TMEM120A, TMEM121B, TMEM123, TMEM126A, TMEM126B, TMEM127, TMEM128, TMEM129, TMEM130, TMEM131, TMEM131L, TMEM132A, TMEM132E, TMEM134, TMEM135, TMEM138, TMEM139, TMEM141, TMEM143, TMEM145,
TMEM147, TMEM14A, TMEM14B, TMEM14C, TMEM150A, TMEM151B, TMEM161B, TMEM164, TMEM165, TMEM167A, TMEM167B, TMEM168, TMEM170A, TMEM170B, TMEM175, TMEM177, TMEM178B, TMEM179, TMEM179B, TMEM18, TMEM182, TMEM183A, TMEM184A, TMEM184B, TMEM185B,
TMEM186, TMEM187, TMEM198, TMEM203, TMEM205, TMEM208, TMEM209, TMEM214, TMEM216, TMEM218, TMEM219, TMEM222, TMEM223, TMEM229B, TMEM230, TMEM232, TMEM234, TMEM237, TMEM242, TMEM243, TMEM245, TMEM247, TMEM248, TMEM25, TMEM250,
TMEM253, TMEM254, TMEM255B, TMEM256, TMEM256-PLSCR3, TMEM258, TMEM259, TMEM260, TMEM263, TMEM267, TMEM268, TMEM271, TMEM272, TMEM33, TMEM35B, TMEM38A, TMEM39A, TMEM39B, TMEM41A, TMEM41B, TMEM42, TMEM43, TMEM44, TMEM45A, TMEM50A,
TMEM50B, TMEM51, TMEM52, TMEM53, TMEM59, TMEM59L, TMEM60, TMEM62, TMEM63B, TMEM64, TMEM65, TMEM67, TMEM68, TMEM69, TMEM70, TMEM74, TMEM74B, TMEM79, TMEM80, TMEM86A, TMEM87A, TMEM87B, TMEM9, TMEM91, TMEM94,
TMEM97, TMEM9B, TMF1, TMIGD2, TMOD2, TMPO, TMPPE, TMPRSS11D, TMPRSS6, TMSB10, TMSB15A, TMSB15B, TMSB4X, TMTC2, TMTC3, TMTC4, TMUB1, TMUB2, TMX1, TMX2, TMX3, TMX4, TNFAIP1, TNFAIP2, TNFAIP8,
TNFRSF10A, TNFRSF11A, TNFRSF19, TNFRSF21, TNIK, TNIP1, TNIP2, TNK1, TNK2, TNKS, TNKS2, TNNI3K, TNNT1, TNNT2, TNPO1, TNPO2, TNPO3, TNRC18, TNRC6A, TNRC6B, TNS2, TNS3, TOB1, TOB2, TOE1,
TOLLIP, TOM1, TOM1L1, TOM1L2, TOMM20, TOMM22, TOMM34, TOMM40, TOMM5, TOMM6, TOMM7, TOMM70, TONSL, TOP1, TOP1MT, TOP2A, TOP2B, TOP3A, TOP3B, TOP6BL, TOPBP1, TOR1A, TOR1AIP1, TOR1AIP2, TOR1B,
TOR2A, TOR3A, TOR4A, TOX, TOX2, TOX4, TP53, TP53BP1, TP53BP2, TP53I11, TP53I13, TP53INP1, TP53INP2, TP53TG5, TP73, TPCN1, TPD52L2, TPGS1, TPGS2, TPI1, TPK1, TPM1, TPM2, TPM3, TPM4,
TPMT, TPP2, TPPP, TPR, TPRA1, TPRG1L, TPRKB, TPRN, TPST1, TPST2, TPT1, TRA2A, TRA2B, TRABD, TRABD2A, TRADD, TRAF1, TRAF2, TRAF3IP2, TRAF4, TRAF6, TRAF7, TRAFD1, TRAIP, TRAJ27,
TRAJ42, TRAJ48, TRAJ7, TRAK2, TRAM1, TRANK1, TRAP1, TRAPPC1, TRAPPC10, TRAPPC11, TRAPPC12, TRAPPC14, TRAPPC2, TRAPPC2B, TRAPPC2L, TRAPPC3, TRAPPC4, TRAPPC5, TRAPPC6A, TRAPPC6B, TRAPPC8, TRAPPC9, TRAV36DV7, TRBV6-1, TRBV7-1,
TRDV3, TRERF1, TREX1, TREX2, TRIAP1, TRIB1, TRIB3, TRIM13, TRIM14, TRIM16, TRIM16L, TRIM17, TRIM24, TRIM25, TRIM26, TRIM27, TRIM28, TRIM3, TRIM32, TRIM33, TRIM35, TRIM36, TRIM37, TRIM39, TRIM4,
TRIM41, TRIM44, TRIM46, TRIM47, TRIM52, TRIM55, TRIM56, TRIM59, TRIM62, TRIM65, TRIM69, TRIM8, TRIM9, TRIO, TRIOBP, TRIP10, TRIP11, TRIP12, TRIP13, TRIP4, TRIP6, TRIQK, TRIR, TRIT1, TRMO,
TRMT1, TRMT10A, TRMT10B, TRMT10C, TRMT11, TRMT112, TRMT13, TRMT2A, TRMT2B, TRMT44, TRMT6, TRMT61A, TRMT61B, TRMT9B, TRMU, TRNAU1AP, TRNT1, TROAP, TRPA1, TRPC1, TRPC4AP, TRPM3, TRPM4, TRPM8, TRPS1,
TRPT1, TRPV1, TRPV2, TRUB1, TRUB2, TSACC, TSC1, TSC2, TSC22D1, TSC22D2, TSC22D4, TSEN15, TSEN2, TSEN34, TSEN54, TSFM, TSG101, TSGA10, TSHZ1, TSKU, TSLIG1, TSLIG2, TSLIG3A, TSLIG3B, TSLIG3C,
TSN, TSNARE1, TSNAX, TSNAX-DISC1, TSNAXIP1, TSPAN10, TSPAN13, TSPAN14, TSPAN18, TSPAN19, TSPAN3, TSPAN31, TSPAN4, TSPAN5, TSPAN6, TSPAN9, TSPO, TSPYL1, TSPYL2, TSPYL4, TSPYL5, TSR1, TSR2, TSR3, TSSC4,
TSSK2, TSSK3, TSSK6, TST, TSTD1, TSTD2, TTBK1, TTBK2, TTC1, TTC13, TTC14, TTC17, TTC19, TTC21A, TTC21B, TTC23, TTC23L, TTC27, TTC28, TTC3, TTC31, TTC32, TTC33, TTC38, TTC39A,
TTC39B, TTC39C, TTC4, TTC5, TTC6, TTC7A, TTC8, TTC9, TTC9C, TTF1, TTF2, TTI1, TTI2, TTK, TTL, TTLL1, TTLL11, TTLL12, TTLL13, TTLL3, TTLL4, TTLL5, TTLL7, TTLL9, TTN,
TTYH2, TTYH3, TUBA1A, TUBA1B, TUBA1C, TUBA4A, TUBA4B, TUBA8, TUBB, TUBB2A, TUBB2B, TUBB3, TUBB4B, TUBD1, TUBE1, TUBG2, TUBGCP2, TUBGCP3, TUBGCP4, TUBGCP5, TUBGCP6, TUFM, TUFT1, TULP3, TULP4,
TUSC1, TUSC2, TUT1, TUT4, TVP23B, TVP23C, TWF1, TWF2, TWIST1, TWNK, TWSG1, TXLNA, TXLNG, TXN, TXN2, TXNDC11, TXNDC12, TXNDC15, TXNDC16, TXNDC17, TXNDC5, TXNDC9, TXNIP, TXNL1, TXNL4A,
TXNL4B, TXNRD1, TXNRD2, TXNRD3, TYK2, TYMS, TYW1, TYW2, TYW3, TYW5, TZMP1, U2AF1, U2AF1L4, U2AF2, U2SURP, UACA, UAP1, UAP1L1, UBA1, UBA2, UBA3, UBA5, UBA52, UBA6, UBAC1,
UBAC2, UBALD1, UBALD2, UBAP1, UBAP1L, UBAP2, UBAP2L, UBB, UBC, UBE2A, UBE2B, UBE2C, UBE2D1, UBE2D2, UBE2D3, UBE2D4, UBE2E1, UBE2E3, UBE2F, UBE2F-SCLY, UBE2G1, UBE2G2, UBE2H, UBE2I, UBE2J1,
UBE2J2, UBE2K, UBE2L3, UBE2L5, UBE2M, UBE2N, UBE2O, UBE2Q1, UBE2Q2, UBE2R2, UBE2S, UBE2T, UBE2V1, UBE2V2, UBE2W, UBE2Z, UBE3A, UBE3C, UBE3D, UBE4A, UBE4B, UBFD1, UBIAD1, UBL3, UBL4A,
UBL5, UBL7, UBLCP1, UBN1, UBOX5, UBP1, UBQLN1, UBQLN2, UBQLN4, UBR1, UBR2, UBR3, UBR4, UBR5, UBR7, UBTD1, UBTF, UBXN1, UBXN11, UBXN2A, UBXN2B, UBXN4, UBXN6, UBXN7, UBXN8,
UCHL1, UCHL3, UCHL5, UCK1, UCK2, UCKL1, UCP2, UCP3, UEVLD, UFC1, UFD1, UFL1, UFM1, UFSP1, UFSP2, UGCG, UGDH, UGGT1, UGGT2, UGP2, UGT8, UHMK1, UHRF1, UHRF2, UIMC1,
ULBP1, ULBP2, ULK2, ULK3, ULK4, UMAD1, UMPS, UNC119, UNC119B, UNC13A, UNC13B, UNC13D, UNC45A, UNC50, UNC5A, UNC5B, UNC79, UNC80, UNG, UNK, UNKL, UPF1, UPF2, UPF3A, UPK2,
UPK3BL1, UPP2, UQCC1, UQCC2, UQCC4, UQCC5, UQCC6, UQCR10, UQCR11, UQCRC1, UQCRC2, UQCRH, UQCRQ, URB1, URB2, URGCP, URGCP-MRPS24, URI1, URM1, UROD, UROS, USE1, USF1, USF2, USF3,
USH1G, USO1, USP1, USP10, USP11, USP12, USP13, USP14, USP15, USP16, USP19, USP2, USP22, USP25, USP27X, USP28, USP3, USP30, USP31, USP32, USP33, USP34, USP35, USP36, USP37,
USP38, USP39, USP4, USP40, USP42, USP43, USP44, USP45, USP46, USP47, USP48, USP49, USP5, USP51, USP54, USP6NL, USP7, USP8, USP9X, USPL1, UTP11, UTP14A, UTP15, UTP18, UTP20,
UTP23, UTP25, UTP3, UTP4, UTP6, UTS2B, UTY, UVSSA, UXS1, UXT, VAC14, VAMP1, VAMP2, VAMP4, VAMP7, VAMP8, VANGL1, VANGL2, VAPA, VAPB, VARS1, VARS2, VASH1, VASH2, VASP,
VAV2, VAV3, VAX2, VCF1, VCP, VCPIP1, VCPKMT, VDAC1, VDAC2, VDAC3, VDR, VEGFA, VEGFB, VEPH1, VEZF1, VEZT, VGF, VGLL4, VHL, VILL, VIPAS39, VIPR1, VIRMA, VKORC1, VKORC1L1,
VLDLR, VMA12, VMA21, VMA22, VMAC, VMP1, VOPP1, VPS11, VPS13B, VPS13C, VPS13D, VPS16, VPS18, VPS26A, VPS26B, VPS26C, VPS28, VPS29, VPS33A, VPS33B, VPS35, VPS35L, VPS36, VPS37A, VPS37B,
VPS37C, VPS41, VPS45, VPS4A, VPS4B, VPS50, VPS51, VPS52, VPS53, VPS54, VPS8, VPS9D1, VRK1, VRK3, VRTN, VSIG10, VSIG10L, VSIR, VTA1, VTI1A, VTN, VWA5B2, VWA8, VWCE, VWDE,
WAC, WAPL, WARS1, WARS2, WASF1, WASF2, WASF3, WASHC2A, WASHC2C, WASHC3, WASHC4, WASHC5, WASL, WBP1, WBP2, WBP2NL, WDFY1, WDFY2, WDFY3, WDHD1, WDPCP, WDR1, WDR11, WDR12, WDR13,
WDR17, WDR18, WDR19, WDR24, WDR25, WDR26, WDR27, WDR3, WDR31, WDR33, WDR36, WDR37, WDR38, WDR4, WDR41, WDR43, WDR44, WDR45, WDR45B, WDR46, WDR47, WDR48, WDR5, WDR53, WDR54,
WDR55, WDR59, WDR5B, WDR6, WDR62, WDR7, WDR70, WDR73, WDR74, WDR75, WDR76, WDR77, WDR81, WDR82, WDR83, WDR83OS, WDR87, WDR89, WDR90, WDR91, WDR97, WDSUB1, WDTC1, WEE1, WFDC3,
WFS1, WHR1, WHRN, WIPF2, WIPI1, WIPI2, WIZ, WNK1, WNT10A, WNT2B, WNT5A, WNT5B, WRAP53, WRAP73, WRN, WSB1, WSB2, WSCD2, WT1, WTAP, WWC1, WWC3, WWOX, WWP1, WWP2,
WWTR1, XAB2, XBP1, XIAP, XKR4, XKR5, XKR7, XKR9, XKRX, XPA, XPC, XPNPEP1, XPNPEP3, XPO1, XPO4, XPO5, XPO6, XPOT, XPR1, XRCC1, XRCC2, XRCC3, XRCC4, XRCC5, XRCC6,
XRN1, XRN2, XRRA1, XTBD1, XXYLT1, XYLB, XYLT2, YAF2, YARS1, YARS2, YBEY, YBX1, YBX2, YDJC, YEATS4, YES1, YIF1A, YIF1B, YIPF2, YIPF3, YIPF4, YIPF5, YIPF6, YIPF7, YJEFN3,
YJU2, YJU2B, YKT6, YLPM1, YME1L1, YOD1, YPEL3, YPEL5, YRDC, YTHDC1, YTHDC2, YTHDF1, YTHDF2, YTHDF3, YWHAB, YWHAE, YWHAG, YWHAH, YWHAQ, YWHAZ, YY1, YY1AP1, ZAR1, ZAR1L, ZBBX,
ZBED11, ZBED3, ZBED4, ZBED5, ZBED6, ZBED8L, ZBTB1, ZBTB10, ZBTB11, ZBTB12, ZBTB14, ZBTB17, ZBTB18, ZBTB2, ZBTB20, ZBTB21, ZBTB22, ZBTB24, ZBTB25, ZBTB26, ZBTB3, ZBTB32, ZBTB33, ZBTB34, ZBTB35,
ZBTB37, ZBTB38, ZBTB4, ZBTB40, ZBTB41, ZBTB44, ZBTB45, ZBTB48, ZBTB49, ZBTB6, ZBTB7A, ZBTB7B, ZBTB7C, ZBTB8A, ZBTB8B, ZBTB9, ZC2HC1A, ZC2HC1C, ZC3H10, ZC3H11A, ZC3H12A, ZC3H12C, ZC3H12D, ZC3H13, ZC3H14,
ZC3H15, ZC3H18, ZC3H3, ZC3H4, ZC3H6, ZC3H7A, ZC3H7B, ZC3H8, ZC3HAV1L, ZC3HC1, ZCCHC10, ZCCHC14, ZCCHC17, ZCCHC18, ZCCHC2, ZCCHC4, ZCCHC7, ZCCHC8, ZCCHC9, ZCRB1, ZCWPW1, ZCWPW2, ZDBF2, ZDHHC1, ZDHHC12,
ZDHHC14, ZDHHC15, ZDHHC16, ZDHHC17, ZDHHC20, ZDHHC21, ZDHHC22, ZDHHC24, ZDHHC3, ZDHHC4, ZDHHC5, ZDHHC6, ZDHHC7, ZDHHC8, ZDHHC9, ZEB1, ZEB2, ZER1, ZFAND1, ZFAND2A, ZFAND2B, ZFAND3, ZFAND4, ZFAND5, ZFAND6,
ZFAT, ZFC3H1, ZFHX2, ZFHX4, ZFP1, ZFP28, ZFP3, ZFP30, ZFP36L1, ZFP36L2, ZFP37, ZFP41, ZFP62, ZFP64, ZFP69, ZFP69B, ZFP82, ZFP90, ZFP91, ZFP91-CNTF, ZFPL1, ZFPM1, ZFPM2, ZFR, ZFTRAF1,
ZFX, ZFY, ZFYVE1, ZFYVE19, ZFYVE21, ZFYVE26, ZFYVE27, ZFYVE28, ZGPAT, ZGRF1, ZHX1, ZHX1-C8orf76, ZHX2, ZHX3, ZIC2, ZIK1, ZIM2, ZKSCAN1, ZKSCAN2, ZKSCAN3, ZKSCAN4, ZKSCAN5, ZKSCAN8, ZMAT1, ZMAT2,
ZMAT3, ZMAT5, ZMIZ1, ZMIZ2, ZMPSTE24, ZMYM1, ZMYM2, ZMYM3, ZMYM4, ZMYM6, ZMYND10, ZMYND11, ZMYND12, ZMYND19, ZMYND8, ZNF10, ZNF100, ZNF101, ZNF106, ZNF114, ZNF117, ZNF12, ZNF121, ZNF133, ZNF134,
ZNF135, ZNF136, ZNF138, ZNF140, ZNF141, ZNF142, ZNF143, ZNF146, ZNF148, ZNF154, ZNF16, ZNF160, ZNF165, ZNF169, ZNF17, ZNF174, ZNF177, ZNF180, ZNF181, ZNF182, ZNF184, ZNF185, ZNF19, ZNF195, ZNF197,
ZNF2, ZNF20, ZNF200, ZNF202, ZNF205, ZNF207, ZNF211, ZNF212, ZNF213, ZNF214, ZNF217, ZNF219, ZNF221, ZNF222, ZNF223, ZNF225, ZNF226, ZNF227, ZNF229, ZNF23, ZNF230, ZNF232, ZNF234, ZNF235, ZNF236,
ZNF239, ZNF24, ZNF248, ZNF25, ZNF250, ZNF251, ZNF253, ZNF254, ZNF256, ZNF26, ZNF260, ZNF263, ZNF264, ZNF266, ZNF267, ZNF268, ZNF273, ZNF274, ZNF276, ZNF277, ZNF280B, ZNF280D, ZNF282, ZNF284, ZNF285,
ZNF286A, ZNF286B, ZNF287, ZNF292, ZNF3, ZNF300, ZNF302, ZNF304, ZNF316, ZNF317, ZNF318, ZNF319, ZNF32, ZNF320, ZNF321P, ZNF324, ZNF324B, ZNF326, ZNF329, ZNF331, ZNF333, ZNF334, ZNF335, ZNF337, ZNF33A,
ZNF33B, ZNF34, ZNF341, ZNF343, ZNF345, ZNF346, ZNF35, ZNF350, ZNF354A, ZNF354B, ZNF354C, ZNF358, ZNF367, ZNF37A, ZNF382, ZNF383, ZNF384, ZNF385A, ZNF385C, ZNF391, ZNF394, ZNF395, ZNF397, ZNF398, ZNF407,
ZNF408, ZNF41, ZNF410, ZNF414, ZNF416, ZNF417, ZNF418, ZNF419, ZNF420, ZNF425, ZNF426, ZNF428, ZNF429, ZNF43, ZNF430, ZNF431, ZNF432, ZNF433, ZNF436, ZNF439, ZNF441, ZNF442, ZNF443, ZNF444, ZNF446,
ZNF449, ZNF45, ZNF451, ZNF460, ZNF461, ZNF462, ZNF470, ZNF471, ZNF473, ZNF48, ZNF480, ZNF483, ZNF484, ZNF485, ZNF486, ZNF487, ZNF488, ZNF490, ZNF491, ZNF493, ZNF496, ZNF497, ZNF500, ZNF501, ZNF502,
ZNF503, ZNF506, ZNF507, ZNF510, ZNF511, ZNF511-PRAP1, ZNF512, ZNF512B, ZNF513, ZNF514, ZNF517, ZNF518A, ZNF518B, ZNF519, ZNF521, ZNF524, ZNF525, ZNF526, ZNF527, ZNF529, ZNF530, ZNF532, ZNF536, ZNF540, ZNF543,
ZNF544, ZNF547, ZNF548, ZNF549, ZNF550, ZNF551, ZNF552, ZNF554, ZNF555, ZNF557, ZNF558, ZNF559, ZNF561, ZNF562, ZNF565, ZNF566, ZNF567, ZNF568, ZNF569, ZNF57, ZNF570, ZNF572, ZNF573, ZNF574, ZNF576,
ZNF577, ZNF579, ZNF580, ZNF581, ZNF582, ZNF583, ZNF584, ZNF585A, ZNF585B, ZNF586, ZNF587, ZNF587B, ZNF589, ZNF592, ZNF593, ZNF594, ZNF596, ZNF598, ZNF599, ZNF605, ZNF608, ZNF609, ZNF610, ZNF611, ZNF614,
ZNF615, ZNF616, ZNF620, ZNF621, ZNF622, ZNF623, ZNF624, ZNF626, ZNF627, ZNF628, ZNF629, ZNF630, ZNF638, ZNF639, ZNF641, ZNF644, ZNF646, ZNF649, ZNF652, ZNF653, ZNF654, ZNF655, ZNF658, ZNF66, ZNF660,
ZNF664, ZNF665, ZNF667, ZNF668, ZNF669, ZNF670, ZNF670-ZNF695, ZNF671, ZNF672, ZNF674, ZNF677, ZNF678, ZNF680, ZNF682, ZNF687, ZNF688, ZNF689, ZNF691, ZNF692, ZNF695, ZNF696, ZNF697, ZNF7, ZNF701, ZNF706,
ZNF71, ZNF710, ZNF711, ZNF713, ZNF717, ZNF718, ZNF721, ZNF726, ZNF732, ZNF736, ZNF737, ZNF738, ZNF74, ZNF740, ZNF747, ZNF749, ZNF750, ZNF75A, ZNF75D, ZNF76, ZNF761, ZNF763, ZNF764, ZNF765, ZNF766,
ZNF768, ZNF77, ZNF770, ZNF771, ZNF773, ZNF774, ZNF775, ZNF778, ZNF781, ZNF782, ZNF783, ZNF785, ZNF786, ZNF787, ZNF789, ZNF79, ZNF790, ZNF791, ZNF793, ZNF8, ZNF804A, ZNF805, ZNF808, ZNF81, ZNF813,
ZNF814, ZNF816, ZNF821, ZNF823, ZNF827, ZNF829, ZNF83, ZNF830, ZNF835, ZNF836, ZNF837, ZNF839, ZNF84, ZNF841, ZNF843, ZNF844, ZNF845, ZNF846, ZNF85, ZNF850, ZNF852, ZNF860, ZNF865, ZNF879, ZNF880,
ZNF891, ZNF90, ZNF91, ZNF92, ZNFX1, ZNG1A, ZNG1C, ZNG1E, ZNHIT1, ZNHIT2, ZNHIT3, ZNHIT6, ZNRD2, ZNRF1, ZNRF2, ZNRF3, ZP3, ZPR1, ZRANB2, ZRANB3, ZRSR2, ZSCAN1, ZSCAN16, ZSCAN2, ZSCAN20,
ZSCAN21, ZSCAN25, ZSCAN26, ZSCAN29, ZSCAN30, ZSCAN31, ZSCAN32, ZSCAN5A, ZSCAN9, ZSWIM3, ZSWIM4, ZSWIM6, ZSWIM7, ZSWIM8, ZSWIM9, ZUP1, ZW10, ZWILCH, ZWINT, ZYG11A, ZYX, ZZEF1, ZZZ3
